muscle cell of metathoracic lateral transverse muscle 1
Drosophila melanogaster, FlyBase phenotype annotations (phenotypic class, or the anatomical structure affected)

Any muscle cell (FBbt:00005074) that is part of some metathoracic lateral transverse muscle 1 (FBbt:00058407).

Identifier: FBbt:00000576
Synonyms: T3 LT1 cell; T3 pet1 cell
Parent terms: is a metathoracic lateral transverse muscle cell; is a muscle cell of lateral transverse muscle 1; part of metathoracic lateral transverse muscle 1

Genes whose perturbation gives this phenotype (1):
- Dr (Drop): Dr<Δ68> PMID:9486795
